Organism: Mus musculus
Source: Gene Ontology annotations
Aspect: biological process
Evidence codes: IMP mutant phenotype

Genes annotated directly (1):
- Foxl2 (forkhead box L2): acts upstream of or within, IMP PMID:14736745

Further genes annotated to more specific terms (2):
Nppc, Npr2

GO term: granulosa cell differentiation
The process in which a relatively unspecialized cell acquires the specialized features of a granulosa cell, a supporting cell for the developing female gamete in the ovary of mammals.
Identifier: GO:0060014
Parent terms: is a epithelial cell differentiation
Child terms with annotated genes: cumulus cell differentiation (2)
